GO term: type I interferon receptor activity
Species: Canis lupus familiaris
Database: Gene Ontology annotations
Description: Combining with a type I interferon and transmitting the signal from one side of the membrane to the other to initiate a change in cell activity. Type I interferons include the interferon-alpha, beta, delta, epsilon, zeta, kappa, tau, and omega gene families.
Identifier: GO:0004905
Synonyms: type I IFN receptor activity
Parent terms: is a interferon receptor activity
Aspect: molecular function
Evidence codes: IBA biological aspect of ancestor; IEA electronic annotation

Genes annotated directly (2):
- IFNAR1 (interferon alpha and beta receptor subunit 1): enables, IBA; IEA
- IFNAR2 (interferon alpha and beta receptor subunit 2): enables, IBA; IEA
